Organism: Homo sapiens
Source: GenCC gene-disease validity submissions

Genes (1):
- IQCE (IQ motif containing E): limited (autosomal recessive, Labcorp Genetics (formerly Invitae)) PMID:28488682 PMID:31549751; limited (autosomal recessive, Laboratory for Molecular Medicine); strong (autosomal recessive, PanelApp Australia) PMID:28488682 PMID:31549751

Disease: polydactyly, postaxial, type a7
Identifier: MONDO:0060550
